Organism: Xenopus laevis
Source: Alliance of Genome Resources disease annotations
Evidence codes: IEA electronic annotation

Associated genes (2):
- smarcc2.S (SWI/SNF related BAF chromatin remodeling complex subunit C2 S homeolog): implicated via orthology, IEA based on SMARCC2 (Hsa)
- smarcc2.L (SWI/SNF related BAF chromatin remodeling complex subunit C2 L homeolog): implicated via orthology, IEA based on SMARCC2 (Hsa)

Disease: Coffin-Siris syndrome 8
A Coffin-Siris syndrome characterized by variable degrees of impaired intellectual development including speech impairment, hypotonia, feeding difficulties, and behavioral abnormalities and variable occurence of other dysmophic features that has material basis in heterozygous mutation in the SMARCC2 gene on chromosome 12q13.
Identifier: DOID:0112367
Synonyms: CSS8; SMARCC2-RELATED BAFOPATHY; SMARCC2-RELATED CONDITION
Parent terms: is a Coffin-Siris syndrome
